# beta-N-acetylglucosaminylglycopeptide beta-1,4-galactosyltransferase activity

Organism: Danio rerio
Source: Gene Ontology annotations
Aspect: molecular function
Evidence codes: IEA electronic annotation

Catalysis of the reaction: UDP-galactose + N-acetyl-beta-D-glucosaminylglycopeptide = UDP + beta-D-galactosyl-(1->4)-N-acetyl-beta-D-glucosaminylglycopeptide.

Genes annotated directly (1):
- b4galt3 (beta-1,4-galactosyltransferase 3): enables, IEA

Identifier: GO:0003831
Parent terms: is a UDP-galactosyltransferase activity
